Organism: Mus musculus
Source: miEAA, miRBase Seed family mature

microRNAs (1):
mmu-miR-7231-5p

microRNA set: UGGGGAA
